Organism: Homo sapiens
Source: Gene Ontology annotations
Aspect: biological process
Evidence codes: IDA direct assay; IEA electronic annotation; IMP mutant phenotype; ISS sequence or structural similarity

Genes annotated directly (3):
- GNAS (GNAS complex locus): involved in, IDA PMID:12719376; IMP PMID:12719376
- HDAC1 (histone deacetylase 1): involved in, ISS; IEA
- HDAC2 (histone deacetylase 2): involved in, ISS PMID:21093383

GO term: hair follicle placode formation
The developmental process in which a hair placode forms. An hair follicle placode is a thickening of the ectoderm that will give rise to the hair follicle bud.
Identifier: GO:0060789
Parent terms: is a ectodermal placode formation; part of hair follicle development
